Organism: Mus musculus
Source: miEAA, GO Annotations indirect mature

microRNAs (39):
mmu-miR-3470b, mmu-miR-138-5p, mmu-miR-3099-3p, mmu-miR-181a-5p, mmu-miR-136-5p, mmu-miR-5133, mmu-miR-146b-5p, mmu-miR-329-3p, mmu-miR-195a-5p, mmu-miR-351-5p, mmu-miR-7b-5p, mmu-miR-149-5p, mmu-miR-9-5p, mmu-miR-298-5p, mmu-miR-204-5p, mmu-miR-804, mmu-miR-125a-5p, mmu-miR-26a-5p, mmu-miR-22-3p, mmu-miR-690, mmu-miR-183-5p, mmu-miR-425-5p, mmu-miR-1927, mmu-miR-532-5p, mmu-miR-217-5p,
mmu-miR-3475-3p, mmu-miR-34a-5p, mmu-miR-541-5p, mmu-miR-511-5p, mmu-miR-709, mmu-miR-29b-3p, mmu-miR-5114, mmu-miR-505-5p, mmu-miR-3964, mmu-miR-362-3p, mmu-miR-199a-5p, mmu-miR-17-5p, mmu-miR-200a-3p, mmu-miR-125b-5p

microRNA set: negative regulation of growth hormone secretion (GO:0060125)
